Organism: Homo sapiens
Source: Enrichr library Rare Diseases AutoRIF Gene Lists
Set type: genes associated with a disease
Resource: https://amp.pharm.mssm.edu/geneshot/

Genes (44):
CRP, MAL, REN, SRI, VIP, LPA, CHIA, HP, TLR4, C2, BCR, GGH, RAN, PRKN, TF, GIP, CEACAM5, TRIO, CAD, HAL, MARS1, GPC3, INHA, ARSA, UBC,
NODAL, NIN, TBX3, NOS3, CD14, CD4, BAD, OMD, LGALS3, PKD2, POLE, KY, BAX, AVP, SCD, COIL, AGA, TNNT2, TLR2

Set: Cardiac diverticulum
